# phosphatidylinositol 5-phosphate metabolic process

Organism: Bos taurus
Source: Gene Ontology annotations
Aspect: biological process
Evidence codes: IEA electronic annotation

The chemical reactions and pathways involving phosphatidylinositol 5-phosphate.

Genes annotated directly (1):
- MTMR3 (myotubularin related protein 3): involved in, IEA

Identifier: GO:1904562
Synonyms: phosphatidylinositol 5-phosphate metabolism
Parent terms: is a glycerophospholipid metabolic process
